# phosphopantothenoylcysteine decarboxylase complex

Organism: Bos taurus
Source: Gene Ontology annotations
Aspect: cellular component
Evidence codes: IBA biological aspect of ancestor; IEA electronic annotation

A protein complex that catalyzes decarboxylation of 4'-phosphopantothenoylcysteine to yield 4'-phosphopantetheine; this is the third step in the biosynthesis of Coenzyme A. The complex is homotrimeric in many eukaryotes, but is a heterotrimer in Saccharomyces.

Genes annotated directly (1):
- PPCDC (phosphopantothenoylcysteine decarboxylase): part of, IBA; IEA

Identifier: GO:0071513
Parent terms: is a catalytic complex; part of cytoplasm
